Organism: Macaca mulatta
Source: Gene Ontology annotations
Aspect: biological process
Evidence codes: IBA biological aspect of ancestor; IEA electronic annotation

Genes annotated directly (2):
- LAMTOR1 (late endosomal/lysosomal adaptor, MAPK and MTOR activator 1): involved in, IEA; IBA
- TBC1D16 (TBC1 domain family member 16): involved in, IEA

Further genes annotated to more specific terms (14):
A0A1D5QGH4, NSF, PSEN1, RAMP3, ANXA2, ECE1, SNCA, LDLR, PCSK9, OPTN, POPDC1, AP1AR, TRAT1, INPP5F

GO term: regulation of receptor recycling
Any process that modulates the frequency, rate, or extent of receptor recycling.
Identifier: GO:0001919
Parent terms: is a regulation of signaling; is a regulation of macromolecule metabolic process
Regulates: regulates receptor recycling
Child terms with annotated genes: negative regulation of receptor recycling (5); positive regulation of receptor recycling (9)
